# ZNF558 (zinc finger protein 558)

Organism: Homo sapiens
Source: ChEA3, Enrichr query co-occurrence library
Content: the 300 genes that most often appear with the factor in gene lists submitted for enrichment analysis

Co-occurring genes (298):
EGR1, NCOA3, HOOK2, BHLHE40, PDPK1, DDIT4, SMIM29, PXDN, AURKB, VEGFA, DDR2, FOS, LRIG1, PRNP, ARRDC4, SLFN5, SERPINB8, TXNIP, PCDHB16, KLF4, PKN1, CTDSP2, HHAT, HOOK1, COLEC11,
PRKCSH, IFI44, ID3, FGFR1, PHLDA1, MELTF, NIBAN1, SLC7A11, GNPDA1, DUSP6, ATF3, GDF15, EFNA2, PTP4A3, POLR1G, OSER1, CELSR1, ITM2C, JUN, FOSL2, ENO2, NDRG1, ATP2B4, MLF2, SMAD3,
VCAN, TINAGL1, SLC2A3, DPYSL2, ID2, ZNF700, IGFBP3, ANXA1, PLPPR3, DUSP5, ZNF91, THBS1, GBP2, ZFP36L1, SLC38A1, IER3, CREBRF, SGK1, STC2, MAFB, ABCA1, IFIT3, ASNS, CCL2, TRIB2,
CPA4, GATD3, CYP1B1, ZNF248, PFKFB3, VSIG2, DHRS3, IFITM1, ARRDC3, PTGS2, HECA, ADD3, FEM1C, RIGI, ADM, KLHL24, ZNF331, RGS16, CHD6, PIGU, CADPS2, SORL1, AHSA2P, MXI1, CXCL10,
IFITM3, IFI16, OAS1, BTG2, TRIB3, SLC7A5, ST3GAL1, ARHGAP42, ALDOC, CEBPD, IFI6, SERPINE1, TSC22D3, CDKN1A, PPP1R15A, ZNF260, RHOU, SOCS2, IFRD1, NEURL1, PMAIP1, IFI44L, MDM4, ZNF711, IFIT1,
ZNF12, ZNF439, CCNG2, DDX60, ZNF160, ATOSA, FN1, THBS3, TENT5C, CCND1, ICAM1, H1-0, BCL6, TGIF1, ZNF266, ZNF83, CYBRD1, LOXL2, ERRFI1, NLRC5, FANCA, CCN2, RGS18, PHGDH, DMTF1,
COL1A1, IFIT2, CYP21A2, SULF2, CEBPB, TP53INP1, ZNF559, ZC3H6, NUPR1, ZFHX3, HMOX1, ETS1, ARID5B, TOB1, GOLGA8A, LCOR, TGFBR3, CAPRIN2, RORA, MKNK2, YPEL2, RHOBTB3, CD44, DUSP10, FZD9,
KDM7A, WSB1, TRIB1, EPAS1, NREP, ZNF441, MCTP1, ALCAM, SATB1, PMEPA1, KDM5B, PNISR, P4HA1, EBF1, XAF1, FST, AHNAK, ASS1, PAG1, PARP12, NFIL3, SLC38A2, SLC22A5, MAP1B, CXCR4,
RGS2, ID1, ZNF25, ANKRD10, BCL11A, FBXO32, CRIM1, ZNF14, ZNF395, ZNF300, SYTL2, ZFP90, LUC7L3, TGFBI, ENC1, GADD45B, S100A11, PEG10, NT5E, TIMP1, DDIT3, SLC1A4, LRATD2, MAFF, ZNF43,
POLR1B, LPAR1, INSIG1, DLEC1, PDE4D, KLF6, PCK2, RETREG1, SETBP1, CEMIP2, ACTA2, ZNF627, ZNF844, CD55, GPNMB, SOCS3, COL5A1, ITGA6, NEGR1, ZNF292, ZFP14, DUSP4, CITED2, JUP, MYC,
GOLGA8B, ARL4C, BIRC3, PIK3R1, MATN2, STAMBPL1, HMGCS1, ZNF354A, ZNF302, IGFBP5, MTHFD2, POPDC1, GRB10, ZNF426, ZNF493, CXXC5, JUNB, STAT4, S100A4, TRAF3, FYN, PSAT1, DNPEP, STAT1, PLCB1,
PABPC1L, MFGE8, COL6A2, BNIP3L, LGALSL, ZNF84, IL1R1, HNRNPU, ZFP36, PRSS23, LDLR, OGT, SLC16A6, FOXN3, SOX4, LTBP1, RAB31, POLI, SLC39A10, NFIB, RRAGD, EMP1, BMAL1
